Recurrent bacterial skin infections
Homo sapiens, DisGeNET, all sources

UMLS: C1835686
Class: Finding

Score 0.1 to 0.3 (13):
- CTSC (cathepsin C)
- LYST (lysosomal trafficking regulator)
- CYBA (cytochrome b-245 alpha chain)
- CYBB (cytochrome b-245 beta chain)
- GJB2 (gap junction protein beta 2)
- IL2RG (interleukin 2 receptor subunit gamma)
- MYD88 (MYD88 innate immune signal transduction adaptor)
- NCF2 (neutrophil cytosolic factor 2)
- STAT1 (signal transducer and activator of transcription 1)
- ZAP70 (zeta chain of T cell receptor associated protein kinase 70)
- GJB6 (gap junction protein beta 6)
- DOCK8 (dedicator of cytokinesis 8)
- NCF1 (neutrophil cytosolic factor 1)
